Set: Abnormal Podocyte Morphology MP:0005326
Species: Mus musculus
Database: Enrichr library MGI Mammalian Phenotype Level 4 2024
Set type: genes associated with a phenotype
Resource: http://www.informatics.jax.org/

Genes (35):
Actn4 Arhgdia Bcl2 Ccr2 Cd2ap Cd55 Col17a1 Col4a1 Col4a3 Crim1 Foxc2 Gdnf Gne Grm1 Hprt1 Itga3 Kcnma1 Lama5 Lep Lepr Lmx1b Mafb Magi2 Naglu Notch2
Nphs2 Pdss2 Pik3c2a Ppt1 Ptpro Rhpn1 Rrm2b Tcf21 Tnfaip2 Wt1
